# inflammatory bowel disease 17

Organism: Rattus norvegicus
Source: Rat Genome Database disease ontology annotations
Evidence codes: ISO sequence orthology

An inflammatory bowel disease that has material basis in variation in the IL23R gene on chromosome 1p31.3.

Genes annotated directly (1):
- Il23r (interleukin 23 receptor): ISO from CTD; ISO from OMIM

Identifier: DOID:0110883
Synonyms: IBD17
Parent terms: is a monogenic disease; is a inflammatory bowel disease
